Organism: Mus musculus
Source: DIANA-TarBase v9

Targets supported by HITS-CLIP (6):
- Nup50 (nucleoporin 50)
- Sbno1 (strawberry notch 1)
- Ints6 (integrator complex subunit 6)
- Zbtb34 (zinc finger and BTB domain containing 34)
- H1f2 (H1.2 linker histone, cluster member)
- Arhgef12 (Rho guanine nucleotide exchange factor 12)

microRNA: mmu-miR-7665-3p
